GO term: histamine secretion mediated by IgE immunoglobulin
Species: Rattus norvegicus
Database: Gene Ontology annotations
Description: Histamine release triggered by the binding of an antigen to an IgE immunoglobulin bound to the cell surface. An example is mast cell histamine degranulation as a result of exposure of mast cell-bound IgE to alder tree pollen.
Identifier: GO:0097279
Synonyms: histamine secretion mediated by IgE antibody
Parent terms: is a histamine secretion mediated by immunoglobulin
Aspect: biological process
Evidence codes: ISO sequence orthology

Genes annotated directly (1):
- Rab44 (RAB44, member RAS oncogene family): acts upstream of or within, ISO
